Organism: Homo sapiens
Source: Enrichr library Reactome 2022
Set type: genes taking part in a curated pathway
Resource: https://reactome.org/download-data

Genes (285):
AAAS, ABCC5, ABO, ACAN, ADPGK, AGL, AGRN, AKR1A1, AKR1B1, ALDH1A1, ALDOB, ALDOC, ARSB, B3GALT1, B3GALT2, B3GALT4, B3GALT5, B3GALT6, B3GAT1, B3GAT2, B3GAT3, B3GNT2, B3GNT3, B3GNT4, B3GNT7,
B4GALNT2, B4GALT1, B4GALT2, B4GALT3, B4GALT4, B4GALT5, B4GALT6, B4GALT7, B4GAT1, BCAN, BGN, BPGM, CALM1, CD44, CEMIP, CHORDC1, CHPF, CHPF2, CHST1, CHST11, CHST12, CHST13, CHST14, CHST15, CHST2,
CHST3, CHST5, CHST6, CHST7, CHST9, CHSY1, CHSY3, CRYL1, CSGALNACT1, CSGALNACT2, CSPG4, CSPG5, DCN, DCXR, DERA, DSE, DSEL, ENO1, ENO2, ENO3, EXT1, FBP1, FMOD, FUT1, FUT2,
FUT3, FUT4, FUT5, FUT6, FUT7, FUT9, G6PC1, G6PC2, G6PC3, GAA, GALE, GALK1, GALT, GAPDHS, GBE1, GLB1, GLB1L, GLCE, GLYCTK, GNPDA1, GNPDA2, GNS, GOLT1A, GOT2, GPC1,
GPC2, GPC3, GPC4, GPC5, GPC6, GUSB, GYG1, GYG2, GYS1, GYS2, HAS2, HAS3, HEXA, HEXB, HMMR, HOOK2, HOOK3, HPSE, HPSE2, HS2ST1, HS3ST1, HS3ST2, HS3ST3A1, HS3ST3B1, HS3ST4,
HS3ST5, HS3ST6, HS6ST1, HS6ST2, HS6ST3, HSPG2, HYAL2, HYAL3, IDS, IDUA, KERA, KHK, LALBA, LOC112694756, LUM, LYVE1, MAN2B1, MAN2B2, MAN2C1, MANBA, MAP4K2, MAP4K5, MDH1, MDH2, NAGLU,
NCAN, NDC1, NDST1, NDST2, NDST3, NDST4, NHLRC1, NUP107, NUP133, NUP153, NUP155, NUP160, NUP188, NUP205, NUP210, NUP214, NUP35, NUP37, NUP42, NUP43, NUP50, NUP54, NUP58, NUP62, NUP85,
NUP88, NUP93, NUP98, OGN, OMD, PAPSS1, PAPSS2, PCK1, PCK2, PCNX4, PFKFB1, PFKFB2, PFKFB3, PFKFB4, PFKL, PFKM, PFKP, PGAM2, PGAM4, PGK1, PGLS, PGM1, PGM2, PGM2L1, PGP,
PHGDH, PHKA1, PHKA2, PHKB, PHKG1, PHKG2, PKLR, PKM, POFUT3, POFUT4, POM121, POM121C, PPP1R3C, PPP2CA, PPP2CB, PPP2R1A, PPP2R1B, PPP2R5D, PRELP, PRKACB, PRKACG, PRKCA, PROC, PRPS1L1, PRPS2,
PYGB, PYGL, PYGM, RANBP2, RBKS, RHCE, RHD, RNASE7, RPE, RPEL1, RPIA, RPS27A, SDC1, SDC2, SDC3, SDC4, SEC13, SEH1L, SGSH, SHPK, SLC25A1, SLC25A10, SLC25A11, SLC25A12, SLC25A13,
SLC26A1, SLC26A2, SLC2A1, SLC35B2, SLC35B3, SLC35D2, SLC37A1, SLC37A2, SLC37A4, SLC9A1, SORD, SPAM1, ST3GAL1, ST3GAL2, ST3GAL3, ST3GAL4, ST3GAL6, ST6GALNAC6, STAB2, TAC4, TALDO1, TKFC, TKT, TPI1, TPR,
UBA52, UBB, UBC, UBL4A, UGP2, UST, VCAN, XYLB, XYLT1, XYLT2

Gene list: Metabolism Of Carbohydrates R-HSA-71387
